Hemeralopia
Homo sapiens, Harmonizome dataset DisGeNET Gene-Disease Associations

A visual defect characterized by the inability to see as clearly in bright light as in dim light. The word hemeralopia literally means day blindness. (Human Phenotype Ontology, HP_0012047)

Link: https://www.disgenet.org/browser/0/1/0/C0018975
Set type: disease
Association: gene-disease associations curated from genetic association studies
Measurement: genetic association by data aggregation from genome-wide association and other genetic association studies

Genes (12):
- ATXN7 (ataxin 7)
- CLN6 (CLN6 transmembrane ER protein)
- CNGA3 (cyclic nucleotide gated channel subunit alpha 3)
- GRM6 (glutamate metabotropic receptor 6)
- GUCY2D (guanylate cyclase 2D, retinal)
- NR2E3 (nuclear receptor subfamily 2 group E member 3)
- NYX (nyctalopin)
- SAG (S-antigen visual arrestin)
- TSEN2 (tRNA splicing endonuclease subunit 2)
- TSEN34 (tRNA splicing endonuclease subunit 34)
- TSEN54 (tRNA splicing endonuclease subunit 54)
- TTPA (alpha tocopherol transfer protein)
